# regulation of relaxation of muscle

Organism: Homo sapiens
Source: Harmonizome dataset GO Biological Process Annotations 2025
Set type: biological process
Association: gene-biological process associations from curated gene annotations
Measurement: association by literature curation

Any process that modulates the frequency, rate or extent of relaxation of muscle. (Gene Ontology, GO_1901077)

Genes (7):
- NEUROG1 (neurogenin 1)
- CAMK2D (calcium/calmodulin dependent protein kinase II delta)
- DCANP1 (dendritic cell associated nuclear protein 1)
- TIFAB (TIFA inhibitor)
- PLN (phospholamban)
- SRI (sorcin)
- SLN (sarcolipin)

Link: http://amigo.geneontology.org/amigo/term/GO:1901077
